HOXC4 (homeobox C4)
Homo sapiens, ChEA3 tissue library, upper GI

Content: genes co-expressed with the factor in samples of this tissue

Co-expressed genes (300):
RPUSD2, MVB12A, RP11-757C15.4, FRMD8P1, SDHDP1, RP11-113C12.8, RPL18AP14, TBCAP1, RPL29P28, AC008155.2, AC079781.8, NIBAN3, DAP3P2, ATAD2B, CBX3P5, PSTK, NRIP3, MSX2, WHAMMP2, NOL8, RP11-477E3.2, PHF21A, TMEM213, KRT8P51, CTD-2522E6.4,
RP11-112N19.2, AP000295.9, GAS1, OTUD1, RP11-8L18.3, ZNF487, COL24A1, ENPP7P10, RP11-1166P10.6, ZNF559-ZNF177, NPM1P22, RPS20P32, HSD17B1P1, APOC4-APOC2, RP11-709P2.1, RP11-216N21.1, FTH1P3, OR2A9P, RP11-261C10.7, ST13P18, MRAP, ATF2, LRRC3, IL17B, NPHP1,
PTMAP8, HSPD1P2, RP11-613F7.1, RADIL, FAN1, RP11-732A19.1, FBXO5, METTL6, RAB28, FOS, MED28P3, GTF3AP5, ZNF132, SPDYE19P, HSPA1A, CYP27C1, RP3-415N12.1, ACOX3, RAB29, TNRC6C, HYPK, AC013429.5, GDF6, BLZF1, GATAD2B,
CASP14, RP11-161H23.8, EFNB3, GPC4, IL17RD, DDX31, MAGOH, CITED2, INTS9, RPL32P34, SRSF11, ANKDD1B, VWA5B1, FAM133CP, PGGT1B, ABHD1, SNX32, ZNF449, RP11-477G18.1, MLF1, AC005086.2, PPP1R8, PMS2P3, AC105402.3, TMEM143,
GIPR, C13orf42, NVL, RP11-95P9.1, RP11-1042B17.2, MSANTD2, ZKSCAN8, C1QTNF4, RP4-799P18.5, ABCG5, CFAP96, UFSP2, TRMT13, COA5, TWIST2, RP11-558O12.1, SOST, SNRPE, C1orf141, HSPE1P7, UQCRBP1, KRTAP3-1, ERLIN1, HAPLN4, RP11-390M11.1,
AC013399.3, SRGAP2D, RPL34P34, CMB9-22P13.1, GPCPD1, RPL29P12, EPHA4, RP11-124D2.1, SAXO4, CALN1, SLC22A31, IQCF1, RPS3AP47, CNGA3, DDX10, ZNF618, CFAP251, COLGALT2, GCC2, DIP2B, PTX3, CETN3, FGD5, NTMT1, DNAH3,
GPRASP3, CCDC198, AQP6, IER5, SEPTIN7P8, FGF7, DRC3, MAU2, ATP6V1C1, RP11-93M12.1, AGXT, AC254788.1, DYNC2I1, RP11-638I8.1, PGAM1P5, CIMIP2A, METTL15, ZNF100, CLXN, ORMDL2, TAFA1, DECR1, POU5F1, SRPRB, FTH1P10,
MAMSTR, ELOCP3, MMP23A, RP11-56H16.1, AC090960.1, DCDC1, AC010240.2, AC092881.1, SNX7, CPHL1P, TSPAN10, RP11-347H15.5, THNSL2, NOVA1, MDFIC, C19orf18, CHD1, HSPE1, H2BW2, RP11-340E6.1, RP11-159H22.1, ZNF234, NPM1P39, RP4-778K6.1, PCDHGA1,
BCL7C, GFM2, VWA3B, NKAIN4, GUSBP4, RP11-536C10.1, CLMN, HIRIP3, CFAP73, YBEY, LSM8, SPSB4, LSM6, TECPR1, CISD1, AP000866.1, RSPH10B2, SEMA6C, TMEM97, DHX40, YY2, ELOCP33, PRX, CFAP57, UPF3AP2,
CD55, FTLP5, CFAP43, EMC3-AS1, CIB1, SIRT3, AC009967.3, MOCS1, LDB2, IMMP1LP1, RP11-483G21.3, LURAP1, ESD, PNISR, DNAH12, AC027612.6, CBX4, NSUN5P2, DNLZ, IGDCC3, USP1, ZNF99, CDHR3, CFAP44, EBPL,
ANKRD26, EEF1GP4, C17orf58, EFHB, AC005776.1, CYP3A4, CTD-2369P2.12, EGFEM1P, CNNM3, CFAP210, RP11-710M11.1, CH17-125A10.1, SMYD4, BCKDK, TMEM242, RP3-406A7.3, UBE2E3, CAPS, CA5BP1, HYDIN, ANKK1, CDHR4, RP11-567M21.3, ANKRD36BP1, IFT38,
MIR9-1HG, RP11-23F23.3, MNS1, CXADRP3, FDX1, FAM161A, ALMS1P1, SLF1, AKAP9, NRG2, CHST3, RPL13AP6, SPAG6, TAF7, AD000091.3, SPAG17, MORF4, RP11-615I16.1, TIRAP, ZNF214, RSPH4A, CEP112, SPATS2L, MARCKS, IK
